lymph vessel development (GO:0001945)
Homo sapiens, miEAA, GO Annotations indirect mature

microRNAs (39):
hsa-miR-642a-3p, hsa-miR-23b-5p, hsa-miR-6778-3p, hsa-miR-203a-3p, hsa-miR-1976, hsa-miR-1343-3p, hsa-miR-486-3p, hsa-miR-615-3p, hsa-miR-4279, hsa-miR-4766-5p, hsa-miR-4722-3p, hsa-miR-5190, hsa-miR-3074-5p, hsa-miR-1236-3p, hsa-miR-939-3p, hsa-miR-744-5p, hsa-miR-1180-3p, hsa-miR-99b-3p, hsa-miR-6747-3p, hsa-miR-7152-5p, hsa-miR-23a-5p, hsa-miR-6852-5p, hsa-miR-6727-3p, hsa-miR-6742-3p, hsa-miR-331-3p,
hsa-miR-484, hsa-miR-532-5p, hsa-miR-642b-3p, hsa-miR-1468-5p, hsa-miR-3199, hsa-miR-4740-3p, hsa-miR-365b-5p, hsa-miR-3182, hsa-miR-4643, hsa-miR-498-5p, hsa-miR-365a-5p, hsa-miR-193b-3p, hsa-miR-6783-3p, hsa-miR-8052
